# osteoclast differentiation

Organism: Xenopus tropicalis
Source: Gene Ontology annotations
Aspect: biological process
Evidence codes: IBA biological aspect of ancestor

The process in which a relatively unspecialized monocyte acquires the specialized features of an osteoclast. An osteoclast is a specialized phagocytic cell associated with the absorption and removal of the mineralized matrix of bone tissue.

Genes annotated directly (3):
- csf1r (colony stimulating factor 1 receptor): involved in, IBA
- efna2 (ephrin A2): involved in, IBA
- sbno2 (strawberry notch homolog 2): involved in, IBA

Further genes annotated to more specific terms (2):
- tcta (T cell leukemia translocation altered)
- tnfrsf11a (tumor necrosis factor receptor superfamily member 11a)

Identifier: GO:0030316
Synonyms: osteoclast cell differentiation
Parent terms: is a myeloid leukocyte differentiation
Child terms with annotated genes: multinuclear osteoclast differentiation (2)
